GO term: Rac protein signal transduction
Species: Macaca mulatta
Database: Gene Ontology annotations
Description: An intracellular signaling cassette in which a small monomeric GTPase of the Rac subfamily relays a signal.
Identifier: GO:0016601
Synonyms: Rac mediated signal transduction
Parent terms: is a small GTPase-mediated signal transduction
Aspect: biological process
Evidence codes: IBA biological aspect of ancestor; IEA electronic annotation; ISS sequence or structural similarity

Genes annotated directly (3):
- AIF1 (allograft inflammatory factor 1): involved in, IEA; ISS
- GARRE1 (granule associated Rac and RHOG effector 1): involved in, IBA; IEA
- RAC1 (Rac family small GTPase 1): involved in, IEA; IBA

Genes annotated directly: involved in, IBA (4):
- A0A5F8A3D7
- NISCH (nischarin)
- RAC3 (Rac family small GTPase 3)
- RHOG (ras homolog family member G)

Genes annotated directly: involved in, IEA (11):
BRK1, CDH13, CYFIP1, DOCK5, DOCK7, ELMO1, EPS8, FARP1, NCKAP1, TIAM1, WASF1
